Organism: Homo sapiens
Source: Enrichr library Rare Diseases AutoRIF ARCHS4 Predictions
Set type: genes associated with a disease
Resource: https://amp.pharm.mssm.edu/geneshot/

Genes (200):
ABCC1, ABL1, ACIN1, ACTN1, ACTN4, ADIPOR2, AKT1, ANAPC2, ANKRD52, AP3D1, APH1A, ASXL1, ATXN2L, ATXN7L3, BAG6, BCL9L, BLTP2, CAD, CALR, CAPN1, CARM1, CCAR2, CCDC71, CDC42BPB, CENPB,
CHERP, CHPF2, CIC, CLUH, CMTR1, CNOT1, CNOT12, CNOT3, CPSF1, CPSF7, CSNK1G2, DAG1, DCAF15, DDX54, DHX37, DIDO1, DNM2, E2F1, EEF2, EIF3B, EIF4G1, ERF, FAM120A, FBXL19, FLII,
FLNA, FOXM1, GALNT2, GANAB, GATAD2A, GCN1, GNB2, GTF3C1, HCFC1, HDGF, HDLBP, HIRA, HNRNPL, HNRNPU, HNRNPUL1, HTT, HUWE1, IGF2R, ILF3, INCENP, INF2, INPPL1, INTS1, IPO7, IRAK1,
ISY1-RAB43, ITPR3, KDM3B, KDM5C, KHSRP, KIFC1, KLF16, LASP1, LMNB1, LMNB2, LONP1, LRRC59, MAML1, MAZ, MCM3AP, MGAT4B, MINK1, MLEC, MOGS, MYBBP1A, MYH9, NACC1, NCAPD2, NCOR2, NDOR1,
NDST1, NELFB, NEURL4, NFE2L1, NIBAN2, NOP9, NPLOC4, NUP153, NUP205, PACSIN2, PBX2, PCNX3, PES1, PHRF1, PIEZO1, PIP5K1A, PKM, PLCB3, PLCG1, PNPLA6, POLR2A, POM121, PPP6R1, PRKCSH, PRKDC,
PRPF19, PRPF8, PRR12, PRRC2A, PSMD3, PTBP1, PXN, RAB35, RAD23B, RANGAP1, RAVER1, RCC2, REXO1, RNF40, RPS6KA4, RPTOR, RRBP1, SART1, SBF1, SCAF1, SCRIB, SDF4, SEC16A, SEC61A1, SELENON,
SENP3, SEPTIN9, SETD1A, SF1, SLC12A4, SLC1A5, SLC39A7, SLC4A2, SLC7A1, SMARCD1, SMG5, SMPD4, SND1, SNRNP200, SP1, SRCAP, SRRM2, SRRT, SSRP1, STRN4, SUPT6H, SZRD1, TAF15, TAOK2, TCF20,
TCF3, TKT, TM9SF4, TMEM250, TMEM63B, TRAF7, TRAPPC10, TRIM28, TRIP12, TRRAP, U2AF2, UBE3C, UBR4, UBTF, UPF1, USP19, USP5, VARS1, VCP, WDR1, WDR5, XAB2, ZBTB12, ZC3H7B, ZDHHC5

Gene list: Pilomatrixoma
